Cell type: Memory T cell, Undefined
Species: Homo sapiens
Database: CellMarker 2.0
Cell Ontology: CL:0000813
Papers: T cell pathology in skin inflammation. Seminars in immunopathology 2019 (PMID 31028434) | Mapping the functional landscape of T cell receptor repertoires by single-T cell transcriptomics. Nature methods 2021 (PMID 33408405)
Tissue: Undefined
Condition: normal

Marker genes (3):
- GZMK (granzyme K): experiment (PMID 33408405)
- CXCR3 (C-X-C motif chemokine receptor 3): experiment (PMID 33408405)
- CD45RO: review (PMID 31028434)
